Organism: Homo sapiens
Source: Enrichr library GO Biological Process 2026
Set type: genes annotated to a Gene Ontology biological process
Resource: http://www.geneontology.org/

Genes (16):
LTBR, ITCH, PELI1, CYLD, CFLAR, SPATA2, ASAH1, LTA, BIRC3, NUPR1, BIRC2, OGT, LTB, TMEM215, PRKN, RIPK1

Set: Regulation of Programmed Necrotic Cell Death (GO:0062098)
